Organism: Mus musculus
Source: TransmiR v3, ChIP-seq

Level 1: binding at a predicted promoter (143):
mmu-let-7c-1 mmu-mir-101c mmu-mir-1191b mmu-mir-1199 mmu-mir-12180 mmu-mir-12181 mmu-mir-12183 mmu-mir-12184 mmu-mir-12185 mmu-mir-12186 mmu-mir-12188 mmu-mir-12191 mmu-mir-12192 mmu-mir-12193 mmu-mir-12194 mmu-mir-12197 mmu-mir-12201 mmu-mir-12202 mmu-mir-12203 mmu-mir-12205 mmu-mir-12206 mmu-mir-124-3 mmu-mir-125b-2 mmu-mir-126a mmu-mir-1271
mmu-mir-128-2 mmu-mir-129-2 mmu-mir-132 mmu-mir-135a-2 mmu-mir-135b mmu-mir-138-2 mmu-mir-146b mmu-mir-185 mmu-mir-187 mmu-mir-1895 mmu-mir-1900 mmu-mir-1901 mmu-mir-1903 mmu-mir-1932 mmu-mir-194-1 mmu-mir-1941 mmu-mir-1945 mmu-mir-1946b mmu-mir-1956 mmu-mir-1970b mmu-mir-1970c mmu-mir-203b mmu-mir-204 mmu-mir-212 mmu-mir-215
mmu-mir-219a-1 mmu-mir-219a-2 mmu-mir-21a mmu-mir-21c mmu-mir-3057 mmu-mir-3063 mmu-mir-3074-2 mmu-mir-3081 mmu-mir-3083 mmu-mir-3083b mmu-mir-3086 mmu-mir-3089 mmu-mir-3105 mmu-mir-330 mmu-mir-342 mmu-mir-344-2 mmu-mir-3473c mmu-mir-34b mmu-mir-34c mmu-mir-449a mmu-mir-449b mmu-mir-449c mmu-mir-455 mmu-mir-466j mmu-mir-484
mmu-mir-486a mmu-mir-486b mmu-mir-488 mmu-mir-497b mmu-mir-5104b mmu-mir-5110 mmu-mir-5112 mmu-mir-5119 mmu-mir-5120 mmu-mir-5126 mmu-mir-5129 mmu-mir-5135 mmu-mir-5136 mmu-mir-5615-1 mmu-mir-5620 mmu-mir-5627 mmu-mir-615 mmu-mir-6236 mmu-mir-6340 mmu-mir-6344 mmu-mir-6346 mmu-mir-6347 mmu-mir-6362 mmu-mir-6369 mmu-mir-6376
mmu-mir-6537 mmu-mir-6546 mmu-mir-670 mmu-mir-681 mmu-mir-688 mmu-mir-692-2 mmu-mir-695 mmu-mir-6995 mmu-mir-701 mmu-mir-7011 mmu-mir-7012 mmu-mir-7023 mmu-mir-7040 mmu-mir-7055 mmu-mir-7085 mmu-mir-7088 mmu-mir-7091 mmu-mir-713 mmu-mir-718 mmu-mir-7211 mmu-mir-7229 mmu-mir-7235 mmu-mir-759 mmu-mir-762 mmu-mir-7656
mmu-mir-7671 mmu-mir-7681 mmu-mir-7688 mmu-mir-804 mmu-mir-8091 mmu-mir-8105 mmu-mir-8109 mmu-mir-8111 mmu-mir-8115 mmu-mir-8116 mmu-mir-8120 mmu-mir-873a mmu-mir-876 mmu-mir-9-2 mmu-mir-9-3 mmu-mir-9718 mmu-mir-99a mmu-mir-9b-3

Level 2: binding at a promoter supported by high-throughput data (525):
mmu-mir-7667, mmu-mir-7658, mmu-mir-6947, mmu-mir-1964, mmu-mir-7033, mmu-mir-6402, mmu-mir-3967, mmu-mir-5621, mmu-mir-6539, mmu-mir-362, mmu-mir-7022, mmu-mir-326, mmu-mir-7225, mmu-mir-15b, mmu-mir-7066, mmu-mir-146a, mmu-mir-7675, mmu-mir-6353, mmu-mir-7220, mmu-mir-652, mmu-mir-7019, mmu-mir-188, mmu-mir-6919, mmu-mir-3618, mmu-mir-450a-2,
mmu-let-7f-2, mmu-mir-6988, mmu-mir-7034, mmu-mir-664, mmu-mir-6897, mmu-mir-3084-1, mmu-mir-181d, mmu-mir-7117, mmu-mir-8092, mmu-mir-1955, mmu-mir-26a-1, mmu-mir-6900, mmu-mir-6922, mmu-mir-1931, mmu-mir-19b-1, mmu-mir-7669, mmu-mir-19a, mmu-mir-6999, mmu-mir-3087, mmu-mir-6403, mmu-mir-6927, mmu-mir-6955, mmu-mir-3075, mmu-mir-6898, mmu-mir-6541,
mmu-mir-6909, mmu-mir-26b, mmu-mir-7004, mmu-mir-375, mmu-mir-20a, mmu-mir-6345, mmu-mir-1843b, mmu-mir-1896, mmu-mir-6979, mmu-mir-99b, mmu-mir-351, mmu-mir-129-1, mmu-mir-6991, mmu-mir-6993, mmu-mir-1943, mmu-mir-6996, mmu-mir-1930, mmu-mir-6516, mmu-mir-671, mmu-mir-7226, mmu-mir-7075, mmu-mir-1892, mmu-mir-6952, mmu-mir-7026, mmu-mir-181c,
mmu-mir-6992, mmu-mir-5710, mmu-mir-6982, mmu-mir-6901, mmu-mir-7664, mmu-mir-7008, mmu-mir-3112, mmu-mir-6407, mmu-mir-7020, mmu-mir-7009, mmu-mir-6985, mmu-mir-3473e, mmu-mir-3092, mmu-mir-6928, mmu-mir-692-1, mmu-mir-7039, mmu-mir-6970, mmu-mir-7212, mmu-mir-1947, mmu-mir-7082, mmu-mir-7052, mmu-mir-6916, mmu-mir-7054, mmu-mir-1960, mmu-mir-6937,
mmu-mir-7657, mmu-mir-7682, mmu-mir-149, mmu-mir-6911, mmu-mir-6374, mmu-mir-7237, mmu-mir-148a, mmu-mir-350, mmu-mir-125a, mmu-mir-6931, mmu-mir-6938, mmu-mir-16-2, mmu-mir-719, mmu-mir-5116, mmu-mir-1902, mmu-mir-7017, mmu-mir-690, mmu-mir-7115, mmu-mir-23b, mmu-mir-17, mmu-mir-7646, mmu-mir-1929, mmu-mir-7021, mmu-mir-28a, mmu-mir-6960,
mmu-mir-6371, mmu-mir-5121, mmu-mir-6933, mmu-mir-7659, mmu-mir-1951, mmu-mir-7227, mmu-mir-705, mmu-mir-155, mmu-mir-7028, mmu-mir-9769, mmu-mir-8112, mmu-mir-183, mmu-mir-1b, mmu-mir-6934, mmu-mir-1949, mmu-mir-429, mmu-mir-30a, mmu-mir-7003, mmu-let-7a-1, mmu-mir-6905, mmu-mir-6967-2, mmu-mir-7647, mmu-mir-3101, mmu-mir-450a-1, mmu-mir-7077,
mmu-mir-3098, mmu-mir-500, mmu-mir-3094, mmu-mir-7035, mmu-mir-6913, mmu-mir-151, mmu-mir-7001, mmu-mir-7673, mmu-mir-30c-1, mmu-mir-7224, mmu-mir-7084, mmu-mir-6910, mmu-mir-7666, mmu-let-7g, mmu-mir-21b, mmu-mir-7655, mmu-mir-505, mmu-mir-7053, mmu-mir-30c-2, mmu-mir-7663, mmu-mir-5616, mmu-mir-26a-2, mmu-mir-5130, mmu-mir-5100, mmu-mir-130b,
mmu-mir-7068, mmu-mir-1306, mmu-mir-3068, mmu-mir-29b-2, mmu-mir-343, mmu-mir-877, mmu-mir-7653, mmu-mir-3103, mmu-mir-5624, mmu-mir-6940, mmu-mir-598, mmu-mir-182, mmu-mir-7046, mmu-mir-6335, mmu-mir-709, mmu-mir-7243, mmu-mir-3473f, mmu-mir-6958, mmu-mir-3960, mmu-mir-22, mmu-mir-8107, mmu-mir-6953, mmu-mir-8104, mmu-mir-6902, mmu-mir-3473d,
mmu-mir-7057, mmu-mir-7238, mmu-mir-200a, mmu-mir-3091, mmu-mir-8102, mmu-mir-700, mmu-mir-3058, mmu-mir-1948, mmu-mir-3109, mmu-mir-200b, mmu-mir-107, mmu-mir-6929, mmu-mir-3097, mmu-mir-6418, mmu-mir-140, mmu-mir-31, mmu-mir-5106, mmu-mir-7090, mmu-mir-1192, mmu-mir-5101, mmu-mir-203, mmu-mir-1968, mmu-mir-7119, mmu-mir-6997, mmu-mir-7013,
mmu-mir-6930, mmu-mir-6966, mmu-mir-7048, mmu-mir-7037, mmu-mir-98, mmu-mir-3082, mmu-mir-1191a, mmu-mir-9768, mmu-mir-7677, mmu-mir-3535, mmu-mir-7080, mmu-mir-7665, mmu-mir-6944, mmu-mir-331, mmu-mir-301a, mmu-mir-6977, mmu-mir-8118, mmu-mir-6926, mmu-mir-7006, mmu-mir-193a, mmu-mir-7073, mmu-mir-717, mmu-mir-8097, mmu-mir-6971, mmu-mir-425,
mmu-mir-6986, mmu-mir-101a, mmu-mir-760, mmu-mir-6907, mmu-mir-6904, mmu-mir-6989, mmu-mir-1839, mmu-mir-7078, mmu-mir-423, mmu-mir-686, mmu-mir-6984, mmu-mir-7662, mmu-mir-191, mmu-mir-6925, mmu-mir-8106, mmu-mir-6968, mmu-let-7c-2, mmu-mir-6391, mmu-mir-6946, mmu-mir-153, mmu-mir-7024, mmu-mir-5134, mmu-mir-130a, mmu-mir-7071, mmu-mir-6359,
mmu-mir-1938, mmu-mir-7087, mmu-mir-6920, mmu-mir-103-2, mmu-mir-1966, mmu-mir-324, mmu-mir-6896, mmu-mir-3077, mmu-mir-7031, mmu-mir-6959, mmu-mir-6899, mmu-mir-181b-1, mmu-mir-7081, mmu-mir-1967, mmu-mir-7648, mmu-mir-16-1, mmu-mir-3062, mmu-mir-532, mmu-mir-450b, mmu-mir-7051, mmu-mir-5617, mmu-mir-5133, mmu-let-7f-1, mmu-mir-338, mmu-mir-3474,
mmu-mir-6990, mmu-mir-691, mmu-mir-697, mmu-mir-7067, mmu-mir-6241, mmu-mir-7578, mmu-mir-28c, mmu-mir-7654, mmu-mir-5113, mmu-mir-7002, mmu-mir-3069, mmu-mir-3113, mmu-mir-7a-1, mmu-mir-33, mmu-mir-6962, mmu-mir-335, mmu-mir-677, mmu-mir-1934, mmu-mir-7036a, mmu-mir-7041, mmu-mir-345, mmu-mir-6387, mmu-mir-7074, mmu-mir-7027, mmu-mir-181a-1,
mmu-mir-542, mmu-mir-3076, mmu-mir-320, mmu-mir-7660, mmu-mir-3066, mmu-mir-8114, mmu-mir-1981, mmu-mir-8101, mmu-mir-1942, mmu-mir-702, mmu-mir-3620, mmu-mir-8098, mmu-mir-1958, mmu-mir-706, mmu-mir-7231, mmu-mir-15a, mmu-mir-186, mmu-mir-1893, mmu-mir-7650, mmu-mir-139, mmu-mir-7674, mmu-mir-8100, mmu-mir-5132, mmu-mir-7042, mmu-mir-3473g,
mmu-mir-708, mmu-mir-6954, mmu-mir-7219, mmu-mir-6939, mmu-mir-3067, mmu-mir-1950, mmu-mir-3095, mmu-mir-6538, mmu-mir-207, mmu-mir-879, mmu-mir-5122, mmu-mir-1898, mmu-mir-96, mmu-mir-1907, mmu-mir-219b, mmu-let-7i, mmu-mir-103-1, mmu-mir-672, mmu-mir-6976, mmu-mir-5098, mmu-mir-744, mmu-mir-1957a, mmu-mir-1894, mmu-mir-6394, mmu-mir-1843a,
mmu-mir-7652, mmu-mir-761, mmu-mir-6945, mmu-mir-6951, mmu-mir-3572, mmu-mir-27b, mmu-mir-6936, mmu-mir-2861, mmu-mir-7089, mmu-mir-6384, mmu-mir-1933, mmu-mir-5709, mmu-mir-29c, mmu-mir-365-1, mmu-mir-3088, mmu-mir-5128, mmu-mir-592, mmu-mir-8095, mmu-mir-5618, mmu-mir-8094, mmu-mir-6399, mmu-mir-6912, mmu-mir-676, mmu-mir-466q, mmu-mir-7018,
mmu-let-7e, mmu-mir-7045, mmu-mir-3060, mmu-mir-5623, mmu-mir-24-1, mmu-mir-7661, mmu-mir-7083, mmu-mir-694, mmu-mir-7000, mmu-mir-32, mmu-mir-721, mmu-mir-6392, mmu-mir-6998, mmu-mir-106b, mmu-mir-30e, mmu-mir-872, mmu-mir-7036b, mmu-mir-1291, mmu-mir-6973b, mmu-mir-7118, mmu-mir-7038, mmu-mir-18a, mmu-mir-7065, mmu-mir-5124a, mmu-mir-6967-1,
mmu-mir-92b, mmu-mir-6964, mmu-mir-346, mmu-mir-3064, mmu-mir-6935, mmu-mir-3104, mmu-mir-1927, mmu-mir-6769b, mmu-mir-1936, mmu-mir-1231, mmu-mir-7236, mmu-mir-5625, mmu-mir-7016, mmu-mir-7668, mmu-mir-128-1, mmu-mir-7005, mmu-mir-7070, mmu-mir-6906, mmu-mir-3971, mmu-mir-7672, mmu-mir-687, mmu-mir-5131, mmu-mir-7060, mmu-mir-5622, mmu-mir-193b,
mmu-mir-3061, mmu-mir-378a, mmu-mir-30d, mmu-mir-7687, mmu-mir-6908, mmu-mir-7059, mmu-mir-7670, mmu-mir-707, mmu-mir-301b, mmu-mir-340, mmu-mir-7030, mmu-mir-7061, mmu-mir-501, mmu-mir-6987, mmu-mir-7044, mmu-mir-5619, mmu-mir-6942, mmu-mir-7043, mmu-mir-7069, mmu-mir-704, mmu-mir-7651, mmu-mir-3084-2, mmu-mir-1249, mmu-mir-148b, mmu-mir-3569,
mmu-mir-3108, mmu-mir-6941, mmu-mir-7032, mmu-mir-6914, mmu-mir-6932, mmu-mir-5114, mmu-mir-93, mmu-mir-101b, mmu-mir-7029, mmu-mir-5125, mmu-mir-551b, mmu-mir-7047, mmu-mir-5123, mmu-mir-503, mmu-mir-205, mmu-mir-7064, mmu-mir-6956, mmu-mir-6915, mmu-mir-1982, mmu-mir-7063, mmu-mir-7049, mmu-let-7d, mmu-mir-546, mmu-mir-6994, mmu-mir-7092,
mmu-mir-7116, mmu-mir-6918, mmu-mir-8093, mmu-let-7b, mmu-mir-322, mmu-mir-6948, mmu-mir-92a-1, mmu-mir-1190, mmu-mir-678, mmu-mir-693, mmu-mir-7079, mmu-mir-8108, mmu-mir-491, mmu-mir-7015, mmu-mir-5046, mmu-mir-210, mmu-mir-339, mmu-mir-6943, mmu-mir-6921, mmu-mir-219c, mmu-mir-25, mmu-mir-1198, mmu-mir-6965, mmu-mir-6975, mmu-mir-6917

Transcription factor: Mycn (Mycn proto-oncogene, bHLH transcription factor)
